Set: acidocalcisome
Species: Homo sapiens
Database: Harmonizome dataset COMPARTMENTS Text-mining Protein Localization Evidence Scores
Description: An electron-dense acidic membrane-bounded organelle which contains a matrix of pyrophosphate and polyphosphates with bound calcium and other cations. (Gene Ontology, GO_0020022)
Set type: cellular component
Association: protein-cellular component associations from automated text-mining of biomedical literature
Measurement: association by text-mining

Genes (37):
ARSA, CMA1, ARL1, IL3RA, GALT, DNAH8, IDH1, MGAM, MEPE, ATP12A, ATP4A, TNFRSF8, PPA1, KIT, ARSH, B4GALNT2, TFPI, IDH2, PPP3R1, IDS, CD33, FCGR3A, ATP11A, F5, CPB2,
GRIP1, PYCR1, ACP2, IL2, ATP2C1, GDF5, FLT3, ITGAM, FKBP1A, TF, COL18A1, CST3
